abnormal whole-body plethysmography
Mus musculus, Mouse Genome Informatics, Mammalian Phenotype annotations of single-gene genotypes

anomaly in the measurements gathered in a chamber that encloses the body and in which changes in volume are recorded

Identifier: MP:0002337
Parent terms: is a abnormal lung volume

Genes whose perturbation gives this phenotype (1):
- Cpeb2 (cytoplasmic polyadenylation element binding protein 2): Cpeb2<tm1.2Yshu>/Cpeb2<tm1.2Yshu> PMID:27810937
